microRNA set: MLH1
Species: Homo sapiens
Database: miEAA, NPInter mature

microRNAs (6):
hsa-miR-130b-3p, hsa-miR-141-3p, hsa-miR-15b-3p, hsa-miR-2115-3p, hsa-miR-34b-3p, hsa-miR-425-3p
